# chemical hypersensitive WBPhenotype:0001918

Organism: Caenorhabditis elegans
Source: WormEnrichr library Phenotypes WormBase 2018
Set type: genes associated with a phenotype

Genes (75):
- garr-1 (putative H/ACA ribonucleoprotein complex subunit 1-like protein)
- vps-37 (VPS37 C-terminal domain-containing protein)
- haf-1 (HAlF transporter (PGP related))
- wwp-1 (E3 ubiquitin-protein ligase wwp-1)
- C25A1.16 (uncharacterized protein)
- agmo-1 (Alkylglycerol monooxygenase)
- atfs-1 (Stress activated transcription factor atfs-1)
- rbx-1 (RING-box protein 1)
- rad-51 (DNA repair protein RAD51 homolog)
- xpa-1 (XPA C-terminal domain-containing protein)
- gtl-2 (LSDAT_euk domain-containing protein)
- skr-7 (Skp1-related protein)
- djr-1.1 (Glutathione-independent glyoxalase DJR-1.1)
- sel-12 (Presenilin sel-12)
- elo-6 (Long chain fatty acid elongase 6)
- dct-17 (CUB-like domain-containing protein)
- gmpr-1 (GMP reductase)
- eat-16 (RGS domain-containing protein;Regulator of G-protein signaling 7)
- ubc-12 (NEDD8-conjugating enzyme ubc-12)
- tnt-2 (Troponin T)
- emb-4 (AAA_12 domain-containing protein;DNA2/NAM7 helicase-like C-terminal domain-containing protein;Intron-binding protein aquarius)
- rfc-1 (Replication factor C subunit 1)
- dnj-22 (J domain-containing protein)
- ned-8 (Ubiquitin-like protein NEDD8)
- pcca-1 (Propionyl-CoA carboxylase alpha chain, mitochondrial)
- sek-1 (Dual specificity mitogen-activated protein kinase kinase sek-1)
- rfl-1 (NEDD8-activating enzyme E1 catalytic subunit)
- lin-40 (DIOX_N domain-containing protein;ELM2 domain-containing protein)
- rad-50 (DNA repair protein rad-50;Zinc-hook domain-containing protein)
- tsp-4 (Tetraspanin)
- cul-1 (Cullin-1)
- exos-3 (Exosome complex component RRP40)
- pdr-1 (E3 ubiquitin-protein ligase parkin;RBR-type E3 ubiquitin transferase;Ubiquitin-like domain-containing protein)
- drh-3 (Helicase ATP-binding domain-containing protein)
- rpa-2 (Replication protein A C-terminal domain-containing protein)
- ula-1 (NEDD8-activating enzyme E1 regulatory subunit)
- sng-1 (Synaptogyrin homolog 1)
- tsp-5 (Tetraspanin)
- sel-11 (E3 ubiquitin-protein ligase hrd-1)
- bus-16
- npp-15 (Nuclear pore complex protein 15)
- pcyt-1 (Putative choline-phosphate cytidylyltransferase;choline-phosphate cytidylyltransferase)
- bus-8A (Ovule protein)
- mpk-1 (Mitogen-activated protein kinase mpk-1)
- T05E7.4 (DUF7027 domain-containing protein)
- aip-1 (AN1-type domain-containing protein)
- bus-17 (Hexosyltransferase)
- cat-4 (GTP cyclohydrolase 1)
- Y48A6B.3 (Putative H/ACA ribonucleoprotein complex subunit 2-like protein)
- ndx-1 (Putative nudix hydrolase 1)
- nola-3 (Putative H/ACA ribonucleoprotein complex subunit 3)
- mrg-1 (Mortality factor related protein 1)
- tsfm-1 (Elongation factor Ts, mitochondrial)
- fath-1 (Fatty acid 2-hydroxylase)
- pcs-1 (Glutathione gamma-glutamylcysteinyltransferase)
- acdh-1 (Short/branched chain specific acyl-CoA dehydrogenase, mitochondrial)
- mus-101 (BRCT domain-containing protein)
- skr-1 (Skp1-related protein)
- abts-1 (Anion exchange protein)
- ulp-4 (Ubiquitin-like protease 4)
- drd-50 (ShKT domain-containing protein)
- ccnk-1 (Cyclin-like domain-containing protein)
- penr-1 (HMG box domain-containing protein)
- bus-8
- myo-3 (Myosin-3)
- gcs-1 (Glutamate--cysteine ligase)
- eel-1 (HECT-type E3 ubiquitin transferase)
- dgk-1 (Diacylglycerol kinase)
- parg-2 (Poly(ADP-ribose) glycohydrolase 2)
- sex-1 (Steroid hormone receptor family member cnr14)
- cld-9 (CUB-like domain-containing protein;CUB_2 domain-containing protein)
- skr-2 (Skp1-related protein)
- gst-38 (glutathione transferase)
- scc-2 (Nipped-B-like protein scc-2)
- fbxa-116 (F-box domain-containing protein)
